Organism: Homo sapiens
Source: Rat Genome Database disease ontology annotations
Evidence codes: IAGP association of genotype and phenotype

Genes annotated directly (1):
- ARMC12 (armadillo repeat containing 12): IAGP from ClinVar; IAGP from OMIM

Disease: spermatogenic failure 90
A spermatogenic failure characterized by asthenozoospermia that has material basis in homozygous or compound heterozygous mutation in the ARMC12 gene on chromosome 6p21.31.
Identifier: DOID:0070589
Synonyms: SPGF90
Parent terms: is a autosomal recessive disease; is a spermatogenic failure
